CHLOROFORM
Homo sapiens, DGIdb

Targets (4):
- KCNK16 (potassium two pore domain channel subfamily K member 16): blocker; GuideToPharmacology
- KCNK17 (potassium two pore domain channel subfamily K member 17): blocker; GuideToPharmacology
- KCNK2 (potassium two pore domain channel subfamily K member 2): activator; GuideToPharmacology
- TRPM3 (transient receptor potential cation channel subfamily M member 3): blocker; GuideToPharmacology
